GO term: L-aminoadipate-semialdehyde dehydrogenase [NAD(P)+] activity
Species: Saccharomyces cerevisiae S288C
Database: Gene Ontology annotations
Description: Catalysis of the reaction: (S)-2-amino-6-oxohexanoate + NAD(P)+ + H2O = L-2-aminoadipate + NAD(P)H + 2 H+.
Identifier: GO:0004043
Synonyms: L-aminoadipate-semialdehyde dehydrogenase activity
Parent terms: is a aldehyde dehydrogenase [NAD(P)+] activity
Aspect: molecular function
Evidence codes: IBA biological aspect of ancestor; IDA direct assay; IEA electronic annotation; IMP mutant phenotype; RCA reviewed computational analysis

Genes annotated directly (1):
- LYS2 (L-aminoadipate-semialdehyde dehydrogenase): enables, IDA PMID:10320345; IMP PMID:3023949; IMP PMID:4401608; IEA; 2 more
